PMC6122069 F1
Homo sapiens, Enrichr library PFOCR Pathways 2023

Study: PMC6122069
Set type: genes read from a pathway figure of a published paper
Resource: https://pfocr.wikipathways.org/

Genes (16):
IGF1R, IRS1, IFITM2, ANXA2, TWIST1, CBLB, IGF1, ZEB1, SRC, TM4SF4, STAT3, MEMO1, CCN6, GRB2, ZEB2, DDR1
